# Regulation of glycolysis by fructose 2,6-bisphosphate metabolism

Organism: Rattus norvegicus
Source: Reactome, Enrichment Map gene sets
Note: members projected from human orthologs

Genes (4):
Pfkfb3, Pfkfb2, Pfkfb4, Pfkfb1

Identifier: R-RNO-9634600.1
